Organism: Homo sapiens
Source: Enrichr library DepMap WG CRISPR Screens Broad CellLines 2019
Set type: genes whose CRISPR knockout reduces the fitness of a cancer cell line
Resource: https://depmap.org/

Genes (329):
AAAS, ACLY, ACTA1, ACTR3, ADAP1, ADAT3, ADCYAP1R1, ADNP, ADSS2, AEBP1, AHCYL1, AIP, ALDH18A1, AMD1, ANKRD11, ARF1, ARF6, ARHGEF7, ARID2, ARPC2, ASF1B, ATIC, ATMIN, ATP2B4, ATP5F1A,
ATXN7L3, AVP, BHLHA15, BRD1, BRD2, BRD8, BRIP1, BRMS1, BRPF1, BTBD3, C18orf32, C1orf74, C4A, C6orf15, CA7, CARM1, CARS2, CBFB, CBLN1, CCDC137, CCNC, CDH5, CEP135, CEP152, CEP55,
CFAP77, CHRND, CIMIP2A, CIT, CMIP, CNEP1R1, COA5, COQ5, COX19, COXFA4, CPAMD8, CSNK2A3, CTAGE9, CTBP2, CTC1, CTDNEP1, CTNNB1, CTU1, CYFIP1, CYP2W1, DAGLB, DARS2, DCPS, DET1, DLG5,
DNAAF5, DNAJB12, DNAJB6, DNMT1, DOCK5, DPH1, DPH5, DPPA3, DPPA5, DPY30, DROSHA, EAF1, EEF1AKMT2, EFR3A, EFR3B, EIF3J, ELMO2, ELOVL1, EXOC2, FAM120A2P, FBXL18, FBXO11, FBXO28, FECH, FERMT1,
FGF14, FGFR1OP2, FOXC2, FOXK1, FOXL2, FOXN4, FPGS, FURIN, GABPB1, GATAD2A, GATC, GFPT1, GGNBP2, GMEB2, GNB1, GNB2, GNPNAT1, GPATCH1, GPI, GRHL2, GTF2H2, GTF3C3, GTSE1, H2BC10, H2BC21,
H2BC3, H3C6, HAX1, HMBS, HNRNPCL1, HOMER2, HOXA11, HS6ST1, HSD11B2, HSP90AB1, ID1, IGF1R, ILK, IRS2, ITGA11, ITGA3, ITGA4, ITGAV, ITGB5, ITPK1, KBTBD2, KCNC1, KCNJ4, KIF15, KIF20A,
KIF22, KLC4, KLF6, KLF7, KLHL40, KMT2D, KMT5A, KNTC1, KRAS, KRTAP10-1, KRTAP10-9, KRTAP9-2, LAMB3, LARP1, LARP4, LCE1E, LCMT1, LIMS1, LPAR2, LRP6, LSM10, LST1, LTBP3, LYZL4, MAFG,
MAP1LC3B, MARCHF5, MAST3, MCRS1, MED23, MRM2, MRPL22, MRPL23, MRPL24, MRPS2, MRPS28, MSL1, MTERF4, MTG1, MYB, MYL6B, NBPF15, NDUFA9, NDUFAF7, NDUFB3, NEU2, NFE2L2, NISCH, NMNAT1, NOA1,
NSD1, NSMCE4A, NTF3, NUP50, NXT1, OGDH, OGFOD1, OGFR, OPA1, OR10A4, OST4, OTX1, PAICS, PAK2, PARVA, PCDHA4, PCED1B, PCM1, PCNX3, PDS5A, PEF1, PFAS, PGM3, PIK3CA, PMM2,
PNKD, POC1A, POLG, PPME1, PRAMEF5, PTPRU, PXN, RAB10, RAB35, RAC3, RADIL, RAF1, RANBP3, RBM4, RBSN, RELA, REXO2, RFK, RFWD3, RHEB, RHOA, RITA1, RNASEH2A, RNF115, RNF41,
RPIA, RPL26L1, RPUSD3, RXRA, SAP130, SCNN1D, SEPHS1, SLC16A5, SLC38A12, SLC3A2, SLC4A7, SLC7A1, SLC9D1, SLX9, SMARCA5, SOX15, SP1, SP3, SP5, SPACA7, SPEF1, SPRR2G, SPTSSA, SRC, STK11,
STT3A, STX4, STXBP1, STXBP3, SUDS3, SYNPO2L, TAF1A, TAMALIN, TBL1XR1, TCF7L2, TGIF1, TLK2, TM7SF2, TMEM201, TMEM208, TNS3, TP73, TRIM28, TRIM49C, TRMT6, TRMT61A, TRUB2, TSC22D2, TUBB4A, UAP1,
UBALD2, UBE2C, UBE2J2, UBE2Z, UBE4B, UGP2, UMPS, UPF3A, UQCC2, UROS, USP17L5, USP19, VPS45, VPS4A, VPS4B, WASHC3, WDR59, WDR83, WLS, WNT3A, XPOT, YTHDF2, YWHAZ, ZBTB39, ZBTB7A,
ZC3H10, ZFP36L1, ZNRD2, ZSWIM8

Gene list: KP-2
